Organism: Mus musculus
Source: Gene Ontology annotations
Aspect: cellular component
Evidence codes: IEA electronic annotation; ISO sequence orthology; ISS sequence or structural similarity

Genes annotated directly (1):
- Tmem147 (transmembrane protein 147): part of, IEA; ISO

Genes annotated directly: part of, ISS; IEA; ISO (6):
- Nomo1 (nodal modulator 1)
- Ncln (nicalin)
- Rab5if (RAB5 interacting factor)
- Wdr83os (WD repeat domain 83 opposite strand)
- Tmco1 (transmembrane and coiled-coil domains 1)
- Ccdc47 (coiled-coil domain containing 47)

GO term: multi-pass translocon complex
A protein complex that mediates the insertion of multi-pass transmembrane proteins into endoplasmic reticulum (ER) membrane. Substrates enter via the lateral gate of the Sec61 translocon. The complex comprises the GEL subcomplex (composed of RAB5IF/OPTI and TMCO1), the BOS subcomplex (composed of NCLN/Nicalin, NOMO and TMEM147) and the PAT subcomplex (composed of WDR83OS/Asterix and CCDC47).
Identifier: GO:0160064
Synonyms: MPT complex
Parent terms: is a ER membrane insertion complex
